# Nsa2

Organism: Mus musculus
Source: miEAA, miRTarBase mature

microRNAs (2):
mmu-miR-296-3p, mmu-miR-409-3p
